negative regulation of ERAD pathway (GO:1904293)
Homo sapiens, miEAA, GO Annotations indirect mature

microRNAs (30):
- hsa-miR-155-5p
- hsa-miR-5011-5p
- hsa-miR-128-3p
- hsa-miR-30e-3p
- hsa-miR-513a-5p
- hsa-miR-454-5p
- hsa-miR-27b-3p
- hsa-miR-6867-5p
- hsa-miR-27a-3p
- hsa-miR-411-5p
- hsa-miR-567
- hsa-miR-615-3p
- hsa-miR-297
- hsa-miR-4666a-5p
- hsa-miR-16-1-3p
- hsa-miR-223-5p
- hsa-miR-101-3p
- hsa-miR-190a-3p
- hsa-miR-30c-5p
- hsa-miR-144-3p
- hsa-miR-410-3p
- hsa-miR-200c-3p
- hsa-miR-375-3p
- hsa-miR-511-3p
- hsa-miR-216a-3p
- hsa-miR-6832-5p
- hsa-miR-3681-3p
- hsa-miR-3925-5p
- hsa-miR-3123
- hsa-miR-373-3p
